Set: dydrogesterone CTD 00005882
Species: Homo sapiens
Database: Enrichr library DSigDB
Set type: genes related to a drug: targets, kinase assay hits, perturbation signatures and literature links
Resource: http://tanlab.ucdenver.edu/DSigDB/DSigDBv1.0/

Genes (16):
AKR1C3, IL4, TNF, HSD17B2, IFNG, EDN1, NFE2L2, AKR1C1, TDP1, PIBF1, IL6, NR3C1, SRD5A1, AKR1C2, AR, PGR
